microRNA set: HMBS
Species: Homo sapiens
Database: miEAA, NPInter precursor

microRNAs (3):
hsa-mir-181c, hsa-mir-181d, hsa-mir-6838
